microRNA set: RNA 3'-end processing
Species: Homo sapiens
Database: miEAA, miRPathDB GO Biological process mature

microRNAs (14):
hsa-miR-183-5p hsa-miR-424-5p hsa-miR-378a-3p hsa-let-7b-5p hsa-miR-92a-2-5p hsa-miR-26a-5p hsa-miR-497-5p hsa-miR-186-5p hsa-miR-376a-2-5p hsa-miR-615-3p hsa-miR-1-3p hsa-miR-92a-3p hsa-miR-6838-5p hsa-miR-877-3p
